# Progressive Familial Intrahepatic Cholestasis 10

Organism: Homo sapiens
Source: Rat Genome Database disease ontology annotations
Evidence codes: IAGP association of genotype and phenotype

An autosomal recessive liver disorder characterized by the onset of symptoms in the first months or years of life. Caused by homozygous or compound heterozygous mutation in the MYO5B gene on chromosome 18q21.

Genes annotated directly (1):
- MYO5B (myosin VB): IAGP from ClinVar; IAGP from OMIM; IAGP from ClinVar PMID:18724368; 4 more

Identifier: DOID:9003622
Synonyms: PFIC10
Parent terms: is a progressive familial intrahepatic cholestasis
